Organism: Homo sapiens
Source: Alliance of Genome Resources disease annotations
Evidence codes: IAGP association of genotype and phenotype

Associated genes (1):
- TNNI2 (troponin I2, fast skeletal type): implicated, IAGP

Disease: distal arthrogryposis type 2B1
A distal arthrogryposis type 2B that has material basis in heterozygous mutation in the TNNI2 gene on chromosome 11p15.5.
Identifier: DOID:0111600
Synonyms: DA2B1; TNNI2-related condition
Parent terms: is a autosomal dominant disease; is a distal arthrogryposis type 2B
